FERULIC ACID
Homo sapiens, Probes & Drugs

Targets (24):
- CA7 (carbonic anhydrase 7): biochemical pActivity 5.13
- CA14 (carbonic anhydrase 14): inhibitor; biochemical pActivity 5.03
- CA5A (carbonic anhydrase 5A): biochemical pActivity 5.1
- MTCA2: biochemical pActivity 5.46
- CA13 (carbonic anhydrase 13): biochemical pActivity 4.91
- CA3 (carbonic anhydrase 3): biochemical pActivity 4.96
- MAOB (monoamine oxidase B): inhibitor
- ALOX15 (arachidonate 15-lipoxygenase): biochemical pActivity 5.4
- SNCA (synuclein alpha): biochemical pActivity 5.5
- CA9 (carbonic anhydrase 9): inhibitor; biochemical pActivity 5.02
- CSNK2A2 (casein kinase 2 alpha 2): biochemical pActivity 6.24
- KDM4E (lysine demethylase 4E): biochemical pActivity 4.55
- CA4 (carbonic anhydrase 4): inhibitor; biochemical pActivity 4.97
- PKM (pyruvate kinase M1/2): biochemical pActivity 4.94
- BCHE (butyrylcholinesterase): covalent
- CA1 (carbonic anhydrase 1): inhibitor; biochemical pActivity 5.54
- CA5B (carbonic anhydrase 5B): biochemical pActivity 4.98
- CSNK2B (casein kinase 2 beta): biochemical pActivity 6.24
- CA2 (carbonic anhydrase 2): inhibitor; biochemical pActivity 5.4
- MTCA1: biochemical pActivity 5.15
- CSNK2A1 (casein kinase 2 alpha 1): biochemical pActivity 6.24
- CA12 (carbonic anhydrase 12): inhibitor; biochemical pActivity 5.01
- CSNK2A3 (casein kinase 2 alpha 3): biochemical pActivity 6.24
- CA6 (carbonic anhydrase 6): inhibitor; biochemical pActivity 5.07
